Organism: Homo sapiens
Source: miEAA, miRWalk GO mature

microRNAs (27):
- hsa-let-7a-5p
- hsa-let-7b-5p
- hsa-let-7c-5p
- hsa-miR-100-5p
- hsa-miR-101-3p
- hsa-miR-10a-5p
- hsa-miR-124-3p
- hsa-miR-128-3p
- hsa-miR-132-3p
- hsa-miR-137-3p
- hsa-miR-143-3p
- hsa-miR-146b-5p
- hsa-miR-16-5p
- hsa-miR-17-5p
- hsa-miR-181a-5p
- hsa-miR-1908-5p
- hsa-miR-196a-5p
- hsa-miR-26b-5p
- hsa-miR-296-3p
- hsa-miR-30a-5p
- hsa-miR-320a-3p
- hsa-miR-335-5p
- hsa-miR-3934-5p
- hsa-miR-449c-5p
- hsa-miR-652-3p
- hsa-miR-744-5p
- hsa-miR-99a-5p

microRNA set: GO0031394 positive regulation of prostaglandin biosynthetic process
